Organism: Homo sapiens
Source: Harmonizome dataset HMDB Metabolites of Enzymes
Set type: metabolite
Association: protein-metabolite associations by manual literature curation
Measurement: association by literature curation

Genes (34):
- MOGAT1 (monoacylglycerol O-acyltransferase 1)
- APOA1 (apolipoprotein A1)
- MOGAT3 (monoacylglycerol O-acyltransferase 3)
- DGAT2 (diacylglycerol O-acyltransferase 2)
- PNLIPRP1 (pancreatic lipase related protein 1)
- MGLL (monoglyceride lipase)
- PNLIP (pancreatic lipase)
- CPT2 (carnitine palmitoyltransferase 2)
- LIPG (lipase G, endothelial type)
- CETP (cholesteryl ester transfer protein)
- CD36 (CD36 molecule (CD36 blood group))
- APOA5 (apolipoprotein A5)
- PNLIPRP2 (pancreatic lipase related protein 2 (gene/pseudogene))
- LIPF (lipase F, gastric type)
- LIPC (lipase C, hepatic type)
- CEL (carboxyl ester lipase)
- PLB1 (phospholipase B1)
- APOB (apolipoprotein B)
- SLC27A1 (solute carrier family 27 member 1)
- PNPLA3 (patatin like domain 3, 1-acylglycerol-3-phosphate O-acyltransferase)
- LIPE (lipase E, hormone sensitive type)
- MOGAT2 (monoacylglycerol O-acyltransferase 2)
- P4HB (prolyl 4-hydroxylase subunit beta)
- APOA4 (apolipoprotein A4)
- LPL (lipoprotein lipase)
- MTTP (microsomal triglyceride transfer protein)
- CPT1B (carnitine palmitoyltransferase 1B)
- PNPLA4 (patatin like domain 4, phospholipase and triacylglycerol lipase)
- CPT1A (carnitine palmitoyltransferase 1A)
- APOC3 (apolipoprotein C3)
- LIPA (lipase A, lysosomal acid type)
- APOE (apolipoprotein E)
- DGAT1 (diacylglycerol O-acyltransferase 1)
- CES1 (carboxylesterase 1)

Set: TG(20:4(8Z,11Z,14Z,17Z)/14:1(9Z)/20:5(5Z,8Z,11Z,14Z,17Z))
Link: http://www.hmdb.ca/metabolites/HMDB55572
